altered folate mediated one-carbon metabolic pathway
Homo sapiens, Rat Genome Database Pathway Ontology annotations

Identifier: PW:0001209
Parent terms: is a folate mediated one-carbon metabolic pathway; is a altered folate metabolic pathway
Evidence codes: TAS traceable author statement

Genes annotated directly (3):
- MTHFD1 (methylenetetrahydrofolate dehydrogenase, cyclohydrolase and formyltetrahydrofolate synthetase 1): TAS PMID:22353665
- MTHFR (methylenetetrahydrofolate reductase): TAS PMID:22353665
- MTR (5-methyltetrahydrofolate-homocysteine methyltransferase): TAS PMID:22353665
